# miR-9-5p (seed CUUUGGU)

Organism: Homo sapiens
Source: TargetScanHuman 8.0
Method: default predictions from seed matches in 3' UTRs; a lower score predicts stronger repression

Members: hsa-miR-9-5p UCUUUGGUUAUCUAGCUGUAUGA

Cumulative weighted context++ score -0.4 or lower (108):
MTMR2, POU2F2, TGFBI, DOK6, SACK1B, FOXP4, SOCS5, MAEA, LEP, SLC50A1, AKAP19, GABRB2, RHOA, GALNT3, POU2F1, ANP32B, FBN1, RANBP17, ONECUT1, TOMM20, FOXN2, FRMD6, ARMCX2, PCGF6, KCNJ2,
EIF4E3, TRIM71, NID2, YBX3, CCNG1, CALB2, ENPEP, RHOQ, AP3B1, LURAP1L, PHLDB2, RAB34, CLDN14, CMTR2, SGMS2, MAGT1, CXCL11, SNX7, VAV3, P3H1, MTHFD2, SFXN2, TNC, SCRIB, SEC23IP,
CTNNA1, PPCS, DYRK1B, RNF146, FOXP2, FSTL1, UBE3C, SLC35B3, SLC31A2, TAFA5, FYTTD1, MYH1, TENT5D, MDGA2, RNF150, POU6F2, NXPE3, CCNDBP1, PDK4, PRDM1, JPT2, STK3, LYVE1, CARD19, PIRT,
LIN28B, MYOCD, C2orf15, PRDM6, PI4K2A, SHC2, DLX3, TRPM7, PRRX1, C21orf91, SLC6A2, AP1S2, LDLRAP1, CAPZA1, RIC3, DENND2C, ONECUT2, CCDC43, KLF5, IPO4, HMGA2, EMB, SLC10A3, TLNRD1, TESK2,
WASF2, ANO1, TNFAIP8, ANK2, SMARCD2, YPEL2, NTNG1, KCNMB2

Score from -0.4 to -0.2 (400):
GNPNAT1, GNA14, SLC9A1, GDNF, ULK2, HOXB1, COL15A1, ARID1A, EDEM3, H4C8, TENT5C, PAK6-AS1, REEP4, CNOT6L, EN1, DLGAP2, CREBRF, DIPK2A, ESYT1, MAP7, PANK3, JDP2, MBNL1, CHRM3, SLC5A3,
GSKIP, LZTS3, PTCHD1, AEBP2, TSC22D2, EIF4E, KCTD10, DTD1, SPTSSA, GOT1, ZBTB41, REEP3, C4orf46, CLCA2, PPP2R5D, PEX5L, HOXD1, VRTN, ZIC5, CCNI, RAP2C, SASS6, NPY2R, ARF6, SMAP2,
P4HA2, NR2E1, DIXDC1, HLCS, TGFBR1, CCAR2, ADAM11, ARK2N, ASB7, KLHL18, MRFAP1, FNIP1, RASSF3, LRCH4, KLF7, ZNF365, ELOVL4, TSPAN18, BTBD10, CLOCK, OTUD3, RNF128, BRAF, ITPRIPL2, NR5A2,
TBPL1, PXDN, TRERF1, DEDD, UBE2Z, STAC, FAM13C, TAL2, KLHL1, PWWP3B, COL4A2, RBMS3, MARCHF6, VGLL4, CCDC144A, BEST3, SLC18A2, H2AC8, NAP1L1, ZC3H10, RNF19A, RNF144A, TTYH2, CSGALNACT1, DNAJC14,
SIX5, NID1, AP4E1, IGF2BP3, LAMP1, IGFBP3, CCDC138, KYAT3, ALAD, ATF1, VWA7, GPR137C, RP2, TLK1, TBC1D8, ACOT7, SNX25, IGF2BP2, NHLH2, TIMM23, TRIM44, TBC1D4, FBXL3, GOLPH3, CPEB4,
JAKMIP2, HLTF, MAP2K7, SRSF10, ZNF395, C2CD2, CNOT7, AGAP2-AS1, HES1, SUSD6, FAF2, ACTR3, ZBTB39, SUPT7L, RAB8A, AK2, OTUD7B, IMPG1, ZBTB35, ARID3B, CREBZF, SELENOI, FBXO28, DYRK1A, CRYBG3,
IL6ST, BCL2L11, CCSER2, SPART, VGLL2, B3GALNT2, CSNK1A1, ZKSCAN1, GCH1, FURIN, TBC1D22A, STK38L, ZBTB38, IKZF2, COLGALT2, SIRT1, GZF1, CERS2, UBASH3B, RTN4RL1, PPIP5K1, AUH, MARVELD2, TGFBR2, NPTX1,
PDZK1, ASIC1, SLC26A2, PPM1F, BCL6, PLBD2, FGF5, MDGA1, CRIM1, VAMP3, SLC25A35, GJA3, TSNAX, POU2F3, ALCAM, BAHD1, SLC44A5, KCNK4, ARPC1A, DCUN1D4, ITGB4, FGF12, SERINC5, SCYL3, MRTFB,
STAM, LDLRAD3, ZDHHC20, OPN3, ERG, LZTS2, INHBA, EFEMP1, ANXA2, NEDD4, TAFA4, UPF3B, TMEM38A, SLC6A6, MAN1A2, PIGZ, MYPN, DDHD2, MAP3K1, C7orf25, FREM2, GCFC2, PPAT, ZC3H12A, ADGRA1,
LIN28A, DRD2, ZBED3, POC1B-GALNT4, VAT1, MYO1C, NUTF2, COL27A1, PTBP1, PRPS2, SLC39A9, ITM2C, ZBTB1, TCF7, SSR3, KLK15, TES, PARG, EPHB4, C1QL1, TMEM256-PLSCR3, HAPLN1, PTGES3L, ZBTB37, MIER3,
TMEM170B, FAM199X, CDK8, MAP3K2, PALMD, TAF4B, HSP90AA1, ORAI2, TENT5A, FBXW2, CNTN4, PCNP, GMEB2, ARX, ZNF394, SPECC1L, PIK3R3, SLAIN2, SLC25A24, DHX40, NCBP3, GJD2, SHISA2, ITIH6, NUS1,
SHTN1, CREG2, PDGFC, GTPBP3, CHST15, SNIP1, UBE2W, BCAT2, FAM117A, COG3, KCTD12, CCDC186, ARHGAP24, INHBB, SHC1, RNF111, BICRAL, DENND1A, CXCR4, GRHL1, TMEM87B, TMEM109, PPP6R3, PABPC4L, PHF8,
SUDS3, ANKRD13A, SYAP1, DNAJC3, L3MBTL4, LPP, VANGL1, CPEB3, PHTF2, NHSL1, RELCH, IPO13, PRUNE1, ENTPD5, EHD4, ATOH8, KIF1C, SLC8A1, CNNM2, H2AC13, RBFOX2, PBRM1, MFAP3L, FGF14, SLC39A14,
COLEC12, DIAPH2, NFKB1, PDGFRB, VPS13B, DPF3, CNTFR, KLHL42, RYBP, PDE3B, CHST4, BAG4, PCSK2, FGF9, MMP16, ARFGEF3, UTRN, POLR3G, SH2B3, ADAMTS3, EIF5A2, ARPP21, CMTM6, FOXG1, VAMP1,
PTPRG, STMN1, FBXL2, PYGO2, RP11-47I22.4, NCOA7, PTAR1, PIGM, DSE, DCTN2, FGF18, RAN, COL9A1, UQCC6, HK2, ZNF655, HOXA11, MGAT1, MAP3K3, PTPA, RAB27B, DUSP6, PLBD1, STEAP3, M6PR,
BEND4, OGDHL, THOC5, ARHGEF2, ZNF354A, RHOJ, ALPL, PTMA, CPEB2, UHMK1, RUNX1T1, RPP14, CA7, PAK4, ITPKC, DACT3, KIF13A, RNF24, ONECUT3, SIK1, MAF, KIAA2013, CCNE2, HUNK, ATL2

Score weaker than -0.2, or not scored (880):
KIF26B, GPATCH8, LIFR, PPM1A, POFUT2, ADCY9, FAM169A, RBMS1, WIZ, ACTR1A, CC2D1B, SP8, GABBR2, UBXN7, RMND5A, BICC1, SCUBE2, LASP1, YRDC, USP14, UBN2, EPAS1, PHIP, PDCD6IP, NFIA,
CDK18, NEO1, PRRT3, PCDH10, SCUBE3, MBD5, BRPF3, PTBP3, FMR1, CTDSP2, SMURF2, RAP1B, CNIH4, MRE11, TM9SF3, WARS2, STX1A, GRIK3, GSK3B, WSB1, CHST9, TGOLN2, KIRREL1, DST, PNRC2,
TNRC6A, PSMD9, NEBL, DOLPP1, SGK3, CCDC50, SLC19A2, PLPPR5, FBXO33, TRAPPC6B, ZNF783, CEP170B, SIK3, SYT1, ACVR1C, SH3BGRL2, TMEM248, SNAP23, LMTK1, PEG3, RFX1, ZNF704, CDH11, TULP4, LGALSL,
ZBTB44, CNOT1, GAD1, GFPT1, ARHGDIA, ST3GAL2, SLC38A4, SOCS2, RAB5B, INSYN2B, IGF1, WDR41, CPT1A, FOXO3, SH3PXD2B, QKI, RABGEF1, TMTC1, UBE2H, LSM11, ABAT, KNSTRN, FAM81A, OTUD4, ZDHHC7,
ZFHX4, GPAM, EIF5, MAPKAPK2, SEMA6D, EML5, ADGRL1, GPRASP2, NOTCH2, IFT56, C8orf44-SGK3, PIK3C2A, ZNF629, DDX17, PPP1R13B, TRAF3, FAM117B, LRRC8C, SIM1, SLITRK2, PPIL2, MYO9A, CBLN4, XRN1, SRP19,
COL19A1, KCNK3, TMEM164, AJUBA, ABCG4, SHISA5, CLCN4, SOS1, BMAL2, LIN7C, SAP30L, S100PBP, STARD13, CLMN, SMARCE1, CAMKK2, SRGAP3, PDE7B, SMPD4, SREK1IP1, MYLK, SIN3A, NEK1, SHB, FAM8A1,
MTF2, C1orf56, SDC1, DDI2, UBN1, BPNT2, RIMS3, NLGN4X, EVI5L, FOXP1, GBA1, ADCY5, IKZF5, MYO10, ELMOD2, ALG10, AFAP1, MACIR, FRMPD4, ZNF660, AR, SORBS3, ATP1B1, SRSF1, CECR2,
PALM2AKAP2, ABCA1, PLD1, CCSER1, PLPP6, EN2, CNTN3, PNPT1, PTEN, SGSM1, NCAPG, PHF20L1, FKBP7, SRSF6, RPS6KA2, SLC5A6, AAK1, SH3GLB1, ADD2, KIF13B, BCLAF1, ITM2B, RSPRY1, SHISA6, ADGRL2,
AGFG1, ZNF646, KLKB1, HDAC5, ILDR2, ST8SIA4, LMBRD2, KCNK10, PRDM10, H3-3B, AMBRA1, ERMP1, APBA1, SHROOM3, DIO2, CHD3, EPG5, RIMS2, PPP4R3A, ZBTB34, TNRC6B, LHX5, KCNH5, VCL, FBXL19,
MAP2K2, NFASC, PURA, SYNGR2, EGLN3, HCFC2, WEE1, CC2D1A, PTPRT, U2SURP, TLN1, SAR1B, ESYT2, SLC25A33, FRMD4A, SNRK, INSIG1, ENPP6, MARCKS, SIX4, OIP5, ANKRD29, TIMCC, PCDH7, UBE2Q1,
SCN2B, AGAP1, DCBLD2, NRF1, EFNA5, AFF1, GRSF1, ZNF362, RCOR1, PLEKHA6, RASGRF2, CUL4A, KICS2, SRF, UBE3A, LRIG2, MICALL1, SLC9A7, INSIG2, KCNA1, CEP104, ELAVL2, PPP2R2A, MEF2C, XYLT1,
NDRG1, ARHGEF17, HMGXB3, ZBTB20, LMX1A, ERICH3, NARF, IFFO2, AP2M1, CACNB2, KDM7A, TSPAN9, PKIB, NPM1, MTHFD1L, MYRF, DYNC1LI2, FGF10, TENM4, DGKH, NME4, SLC45A4, HIPK2, RASA2, TRIP12,
ATXN3, MAPK4, FOXRED2, IL6R, NRP1, PTCHD4, ZBTB21, FOXO1, USP49, SPTSSB, TBL1XR1, KIAA1958, RAB11FIP4, ESRRB, HAS2, ZBTB14, GPR37L1, SYNJ1, SORT1, RAD9B, TSPAN15, TASOR, KIAA1217, GRID2, ZNF319,
UBR2, TRIM66, IKZF4, ATF2, B4GALNT1, DSTYK, SLITRK4, MLXIP, SNX30, RNF169, ELL, DYRK2, RFX7, MICAL3, TENM1, ERBIN, GJC1, APOOL, KCTD2, FYCO1, CCNQ, LUC7L2, TTC31, ELAVL4, MPP3,
NLN, RPH3A, IGF2BP1, DOT1L, ANKRD52, VDAC3, ATOX1, NPFFR1, CCDC6, SFMBT1, PHF19, KHNYN, NAGS, ARL4C, WIPF1, SEZ6, KIAA1549L, MGA, TRIM2, SOAT1, IGF2R, CFAP58, USP6, CNP, GALNT16,
IL1RAPL1, AGFG2, CHMP2B, MAML2, SYT9, DDX3Y, ADGRA2, RPS6KA6, ZBTB4, SLC16A10, ID4, RXRA, GBA2, NLGN2, MBTPS1, SYT14, RERE, SLC7A1, TCF19, TNKS2, SMC1A, WNT4, SMARCA5, PHF21A, PITPNM3,
CERS6, SENP8, DESI1, SENP1, HIPK3, NCOR2, HSPA13, NOP9, ATXN1, GPBP1L1, RAB3IL1, SAMD8, SERAC1, IPO11, CHST14, PAK3, PDE3A, HIPK1, CREB5, FXR1, PHLDB1, TAB3, BRD4, AMMECR1, ZNF618,
KLHL24, KCNB1, RPS6KA4, ISL1, SNTB2, VCAN, EXT1, PPTC7, RUNX1, ANO6, TMEM63A, PKP4, SLC27A4, AC012215.1, CELF6, ADAMTS18, BNC2, PRRT2, CBX6, MKRN2, ASXL2, TM4SF5, UNC5D, MAP3K20, RAP2A,
GPR26, SMOC2, CD47, SLC71A1, FAAP100, GUCY1A2, YAP1, MLLT3, HS3ST3B1, RP1-170O19.20, BAZ2B, DRP2, WDR59, APPBP2, RAPH1, PITPNC1, RPAP2, THBS2, EFNA1, NFIB, TBC1D2B, PDE7A, PAIP2B, CISD3, HYCC2,
DCTN1, GPR153, CTDP1, CBX7, KIF21A, HOOK3, ENPP1, FNIP2, STT3B, SRPK1, GXYLT1, PCSK6, RFX3, UNKL, CPEB1, MEX3A, SOCS4, ZNF236, NMT1, STIMATE, TBCEL, HMG20A, GABPB2, PGAP1, KSR1,
PCDH9, DNAJA4, DGCR8, EPHB2, PTBP2, REST, CEP350, SYT10, PIP4K2B, MYO19, PSME3, RAI14, CDX2, WDR7, SH3PXD2A, ANKRD12, OPCML, TTBK2, GOPC, NPLOC4, CAP1, ARHGAP31, ATP11A, SLC44A1, RNF115,
SBNO1, SERBP1, FAM43B, SLC30A3, PDK3, SYT4, ASXL3, PCGF5, BLTP3A, PHAF1, PIGG, ATP7A, FSD1L, CDK13, RASAL2, PACSIN1, TRABD2B, LARP1, CBX5, FBRS, UBE4B, GRAMD4, UBR5, THAP2, NCOA2,
CNNM1, ATF7IP, SLC30A6, DNAJB1, C5orf24, SALL4, TFRC, WAPL, EBF1, RORB, UNC13A, GAB2, ABL2, PHF24, RTF1, DBNL, CBL, AGO3, AMOTL1, PSD3, SLC22A23, DICER1, MICAL2, RNF19B, MCMBP,
FOXN3, DOCK9, CALCOCO2, FAHD2A, RAD51, SLC4A1, RORA, SH3BP4, DUSP8, DDX3X, SPATS2, ETS1, DCAF10, MYO1D, ELAVL1, SYNJ2BP, SRCAP, GABRB1, CDH1, WDR6, CARM1, SPAG9, UBFD1, PJA2, GFAP,
DCC, CDC73, MINDY2, PRKG2, MED29, ATP11B, ARFGEF2, FAM107B, ADAMTS5, SLC39A13, KIAA0930, CCDC126, SLC20A2, CCNT2, TRAM1, ALG9, SP4, LIN7A, SLC14A1, EPHA7, ZBTB26, HIC2, ITGA6, FBN2, ARID1B,
ARFGEF1, CNNM4, ENTPD1, NIPAL3, COL18A1, SMURF1, PAQR5, BEND3, RFX6, SLC30A5, SNU13, RAB33B, DR1, RABEP2, KLF13, KITLG, UNC80, KLHDC10, ZBTB7B, PER2, SHROOM2, ZEB2, YIPF4, TMEM33, NSL1,
PARVA, CDYL2, SLITRK3, HOXB13, PHOSPHO1, CHMP1B, FHL5, IRF1, PLXNA4, EVI5, OXSR1, RC3H1, TMEM200C, CLIC4, FOXQ1, USP31, SON, RHOBTB1, ADAMTS9, RCAN2, SZRD1, BACE1, PPARA, RALGDS, CBFA2T2,
C7, RBM24, PRKCA, MAP1A, SGMS1, SHH, RNF44, KIAA1614, TWNK, HECTD1, MIGA2, MMP15, GTPBP1, PLAG1, LSM14A, NACC1, FAM135B, GDE1, PEAK1, FRY, ICA1, ARL1, ZNF248, ZNF367, GPC4,
UCP3, CACNA1E, ATG14, STN1, MAP2K3, ZNRF2, WDTC1, ANGEL1, NSUN3, GALNT4, EXTL3, UACA, NMT2, ABI1, SIRAL2, FLRT3, LHFPL6, PLEKHA1, ISL2, SRC, KCNN3, MARVELD1, A1CF, GDF11, TC2N,
SACS, ACTN2, GLCCI1, ZBTB7C, ILRUN, MAP1B, PIM3, SHROOM4, ZDHHC21, NFATC3, ZFHX3, KCNQ3, CTDNEP1, HIC1, CCNJ, PHF13, ASXL1, PTCH1, JADE2, RASD2, IGFBP7, SPTLC2, PAK6, REEP5, MYCBP,
ARHGAP39, OSBPL3, FZD5, FRYL, PTGFRN, DEDD2, KLF12, PPARD, CLCN6, TXNDC5, NALF2, EOGT, TLCD5, SLC25A36, ENTPD7, RANBP2, PIK3CB, ZDHHC5, RUNDC3B, DYNC1I2, FBXL16, GPC6, MYH9, NFIC, EGR3,
GREB1, SSX2IP, HCN2, ADPGK, SDC2, MME, PLXNA2, ENAH, KIF5C, HECW2, RNF38, RNF11, LRBA, TPM3, CLCN5, GALNT1, ALG10B, HM13, PITPNM2, PCDH17, TNS1, FNDC3B, ATP6V0E1, ADCY6, S1PR3,
ANKRD40, ADAM10, AP1S3, AHDC1, CCNT1, VAX1, PCDH1, TET2, TMCC1, WIPI2, SHMT1, CHSY1, TRIM55, COPZ1, GEMIN5, TNKS, SLC33A1, PTPRJ, SLC6A12, PAK2, SPTBN2, MARCHF1, FMC1-LUC7L2, CREB3L2, ARCN1,
PTPRK, CSNK1G2, CCDC88A, COG6, AMER1, ZBTB7A, ANKH, KPNB1, SLFN12, SMPD3, SLC7A8, TIPE3, DGKB, BTBD7, KDM2A, ICMT, NCOA3, GIGYF1, DIAPH1, GJA9, PSEN1, PAX5, PPIP5K2, OPTN, SENP6,
SPRYD4, CNOT2, AMER2, TGM2, KDM5A, TNFRSF21, GOSR1, ATP8B2, LRRC1, PHACTR4, KIAA1549, LRRC40, PCSK5, DENND3, SLC1A1, AMOTL2, ACVR1B, ATP8A1, MCM10, ADARB2, CYTH3, PRLR, SHC3, GCLM, AK4,
ZNF48, EMX1, TOX4, BTG2, FBXL20
